Parkinson's disease 25
Xenopus laevis, Alliance of Genome Resources disease annotations

An early-onset Parkinson's disease characterized by mild to moderately impaired intellectual development that has material basis in homozygous or compound heterozygous mutation in the PTPA gene on chromosome 9q34.11.

Identifier: DOID:0070486
Synonyms: autosomal recessive early-onset Parkinson disease 25 with impaired intellectual development; PARK25
Parent terms: is a autosomal recessive disease; is a early-onset Parkinson's disease; is a intellectual disability
Evidence codes: IEA electronic annotation

Associated genes (2):
- ptpa.L (protein phosphatase 2 phosphatase activator L homeolog): implicated via orthology, IEA based on PTPA (Hsa)
- ptpa.S (protein phosphatase 2 phosphatase activator S homeolog): implicated via orthology, IEA based on PTPA (Hsa)
